Gene list: ca2induced
Species: Homo sapiens
Database: Harmonizome dataset GeneRIF Biological Term Annotations
Set type: biological term
Association: gene-biological term associations from literature-supported statements describing functions of genes
Measurement: association by literature curation

Genes (26):
- SYT1 (synaptotagmin 1)
- PRKCA (protein kinase C alpha)
- SOD1 (superoxide dismutase 1)
- CLTC (clathrin heavy chain)
- F8 (coagulation factor VIII)
- COTL1 (coactosin like F-actin binding protein 1)
- MCFD2 (multiple coagulation factor deficiency 2, ER cargo receptor complex subunit)
- SNAP25 (synaptosome associated protein 25)
- EIF2S1 (eukaryotic translation initiation factor 2 subunit alpha)
- TRPC1 (transient receptor potential cation channel subfamily C member 1)
- DSG3 (desmoglein 3)
- TRPC6 (transient receptor potential cation channel subfamily C member 6)
- SLC9A3 (solute carrier family 9 member A3)
- KCNN3 (potassium calcium-activated channel subfamily N member 3)
- TRPC4 (transient receptor potential cation channel subfamily C member 4)
- SSH1 (slingshot protein phosphatase 1)
- PIKFYVE (phosphoinositide kinase, FYVE-type zinc finger containing)
- CALM2 (calmodulin 2)
- CFL1 (cofilin 1)
- TNNC1 (troponin C1, slow skeletal and cardiac type)
- S100A11 (S100 calcium binding protein A11)
- ADRB2 (adrenoceptor beta 2)
- LMAN1 (lectin, mannose binding 1)
- F5 (coagulation factor V)
- ALOX5 (arachidonate 5-lipoxygenase)
- FKBP4 (FKBP prolyl isomerase 4)
